Organism: Mus musculus
Source: MSigDB 2026.2.Mm, Mammalian Phenotype Ontology

Members (6):
- Grn (granulin)
- Bbs10 (Bardet-Biedl syndrome 10)
- Vav3 (vav guanine nucleotide exchange factor 3)
- Vav2 (vav guanine nucleotide exchange factor 2)
- Nos2 (nitric oxide synthase 2, inducible)
- Agt (angiotensinogen)

Set: MP_INCREASED_CIRCULATING_ANTIDIURETIC_HORMONE_LEVEL
greater than the normal concentration of the peptide hormone in the blood that is normally released by the neurohypophysis to control water metabolism and balance by regulating water loss; it also contracts smooth muscle
Exact source: MP:0005610
